# ectodermal dysplasia and immunodeficiency 1

Organism: Homo sapiens
Source: Rat Genome Database disease ontology annotations
Evidence codes: IAGP association of genotype and phenotype

An ectodermal dysplasia and immunodeficiency that is characterized by onset of recurrent severe infections due to immunodeficiency in early infancy or in the first years of life and that has material basis in hemizygous mutation in the IKK-gamma gene (IKBKG) on chromosome Xq28.

Genes annotated directly (1):
- IKBKG (inhibitor of nuclear factor kappa B kinase regulatory subunit gamma): IAGP from ClinVar; IAGP from OMIM; IAGP from ClinVar PMID:15229184; 4 more

Identifier: DOID:0081078
Synonyms: anhidrotic ectodermal dysplasia with immunodeficiency, osteopetrosis, and lymphedema; EDAID1; OLEDAID; XHM-ED; X-linked hyper-IgM immunodeficiency with hypohidrotic ectodermal dysplasia
Parent terms: is a CD40 ligand deficiency; is a ectodermal dysplasia and immune deficiency; is a osteopetrosis; is a lymphedema
